absent corpus luteum
Rattus norvegicus, Rat Genome Database, Mammalian Phenotype annotations

absence of the yellow endocrine body formed in the ovary after follicle rupture

Identifier: MP:0001134
Synonyms: absent corpora lutea
Parent terms: is a abnormal corpus luteum morphology

Genes whose perturbation gives this phenotype (1):
- Esr2 (estrogen receptor 2): PMID:28520870; PMID:29580824
